# positive regulation of DNA repair

Organism: Saccharomyces cerevisiae S288C
Source: Gene Ontology annotations
Aspect: biological process
Evidence codes: IMP mutant phenotype

Any process that activates or increases the frequency, rate or extent of DNA repair.

Genes annotated directly (1):
- POL30 (proliferating cell nuclear antigen): involved in, IMP PMID:18245822

Complexes and other annotated entities (1):
- PCNA homotrimer: involved in, IMP PMID:18245822

Further genes annotated to more specific terms (14):
BDF1 CDC13 CDC28 CSM2 HMO1 PPH3 PSY2 PSY3 RAD55 RAD57 SHU1 SHU2 STN1 TEN1

Identifier: GO:0045739
Synonyms: up regulation of DNA repair; up-regulation of DNA repair; upregulation of DNA repair
Parent terms: is a regulation of DNA repair; is a positive regulation of response to stimulus; is a positive regulation of DNA metabolic process
Regulates: positively regulates DNA repair
Child terms with annotated genes: positive regulation of single strand break repair (6); positive regulation of double-strand break repair (8)
